# BTO:0002979

Organism: Homo sapiens
Source: Enrichr library Jensen TISSUES
Set type: genes or proteins expressed in a tissue or cell type
Resource: http://tissues.jensenlab.org/

Genes (44):
MUC5B TNF CTSG SLC22A4 FMO3 IL10 SLPI INS ERCC4 RNASE3 MUC1 STATH KLK3 ELANE DNASE1 CFTR MIR3197 PI3 SCT ADSL DDX41 CD79A JCHAIN EZR CXCL8
MUC4 CD40LG TF SERPINA1 SERPINB1 ENPEP ALB ITIH4 IL1B FUT2 CD4 IL5 PIGA MIR658 IL4 IL6 SST PIGR LYZ
